Disease: Optic Nerve Injuries
Species: Homo sapiens
Database: Rat Genome Database disease ontology annotations
Description: Injuries to the optic nerve induced by a trauma to the face or head. These may occur with closed or penetrating injuries. Relatively minor compression of the superior aspect of orbit may also result in trauma to the optic nerve. Clinical manifestations may include visual loss, PAPILLEDEMA, and an afferent pupillary defect.
Identifier: DOID:9008091
Synonyms: Cranial Nerve II Injuries; Optic Nerve Avulsion; Optic Nerve Avulsions; Optic Nerve Contusion; Optic Nerve Contusions; Optic Nerve Injury
Parent terms: is a optic nerve disease; is a Cranial Nerve Injuries
Evidence codes: EXP inferred from experiment; IDA direct assay; IMP mutant phenotype; ISO sequence orthology

Genes annotated directly (53):
- NGFR (nerve growth factor receptor): ISO PMID:20943663
- CSF1R (colony stimulating factor 1 receptor): ISO PMID:20187850
- MYRF (myelin regulatory factor): ISO PMID:29915135
- TRADD (TNFRSF1A associated via death domain): ISO PMID:18552980
- GFRA1 (GDNF family receptor alpha 1): ISO PMID:15144875
- TLR4 (toll like receptor 4): ISO PMID:23103505
- PECAM1 (platelet and endothelial cell adhesion molecule 1): ISO PMID:22336118
- NCAM1 (neural cell adhesion molecule 1): ISO PMID:18757519
- BAX (BCL2 associated X, apoptosis regulator): ISO PMID:24357921
- PLAU (plasminogen activator, urokinase): ISO PMID:20798533
- JUN (Jun proto-oncogene, AP-1 transcription factor subunit): ISO PMID:10366744
- NTRK2 (neurotrophic receptor tyrosine kinase 2): ISO PMID:20357199 | treatment, ISO PMID:34245756
- BCL2 (BCL2 apoptosis regulator): ISO PMID:24357921
- CSF3 (colony stimulating factor 3): treatment, IDA PMID:20144610
- BDNF (brain derived neurotrophic factor): ISO PMID:11050383; ISO PMID:9520478 | treatment, IDA PMID:15140649
- FGF2 (fibroblast growth factor 2): treatment, IMP PMID:14664816
- CTSB (cathepsin B): ISO PMID:18775855
- EDNRB (endothelin receptor type B): ISO PMID:18600494
- NAMPT (nicotinamide phosphoribosyltransferase): treatment, ISO PMID:28032230
- NEO1 (neogenin 1): ISO PMID:21887516
- CLU (clusterin): ISO PMID:14577867
- PDGFB (platelet derived growth factor subunit B): ISO PMID:9893812
- CFL1 (cofilin 1): treatment, ISO PMID:27443501
- C3 (complement C3): ISO PMID:14577867
- EDNRA (endothelin receptor type A): ISO PMID:18600494
- ARG2 (arginase 2): EXP from CTD PMID:30618589
- ADNP (activity dependent neuroprotector homeobox): ISO PMID:18414890
- YBX3 (Y-box binding protein 3): ISO PMID:11750989
- EP300 (EP300 lysine acetyltransferase): IMP PMID:21705428; ISO PMID:21705428
- MT-CO1 (mitochondrially encoded cytochrome c oxidase I): ISO PMID:12076086
- PTPN5 (protein tyrosine phosphatase non-receptor type 5): ISO PMID:15555919
- RHOA (ras homolog family member A): ISO PMID:17534117
- ADCY10 (adenylate cyclase 10): ISO PMID:22649251
- GDNF (glial cell derived neurotrophic factor): ISO PMID:15144875
- EDN1 (endothelin 1): ISO PMID:18600494
- TNFRSF1A (TNF receptor superfamily member 1A): ISO PMID:14697498; ISO PMID:18552980
- ATF2 (activating transcription factor 2): ISO PMID:10366744
- AMIGO3 (adhesion molecule with Ig like domain 3): treatment, ISO PMID:23613963
- PAWR (pro-apoptotic WT1 regulator): ISO PMID:12836167
- NTRK1 (neurotrophic receptor tyrosine kinase 1): ISO PMID:20943663
- NGF (nerve growth factor): ISO PMID:28067793
- FTO (FTO alpha-ketoglutarate dependent dioxygenase): ISO PMID:33664770
- IGF1R (insulin like growth factor 1 receptor): ISO PMID:19484445; ISO PMID:23648097
- TLR2 (toll like receptor 2): treatment, ISO PMID:19661221
- AQP9 (aquaporin 9): ISO PMID:20216911
- AQP4 (aquaporin 4): ISO PMID:20216911
- KCNJ10 (potassium inwardly rectifying channel subfamily J member 10): ISO PMID:20216911
- GFRA2 (GDNF family receptor alpha 2): ISO PMID:15144875
- PAX6 (paired box 6): ISO PMID:23297010
- HGF (hepatocyte growth factor): treatment, IDA PMID:21443522
- SNW1 (SNW domain containing 1): ISO PMID:25074585
- CDK2 (cyclin dependent kinase 2): ISO PMID:16723461
- NEFM (neurofilament medium chain): ISO PMID:8501527
